SOX9+ Epithelial cell - Uterus
Homo sapiens, Enrichr library HuBMAP ASCTplusB augmented 2022

Set type: marker genes of a cell type
Resource: https://hubmapconsortium.github.io/ccf-asct-reporter/

Genes (103):
- AP4B1 (adaptor related protein complex 4 subunit beta 1)
- ARAP3 (ArfGAP with RhoGAP domain, ankyrin repeat and PH domain 3)
- ARG2 (arginase 2)
- BBS4 (Bardet-Biedl syndrome 4)
- BSPRY (B-box and SPRY domain containing)
- BTN3A1 (butyrophilin subfamily 3 member A1)
- BTN3A3 (butyrophilin subfamily 3 member A3)
- C10orf88 (chromosome 10 open reading frame 88)
- C19orf33 (chromosome 19 open reading frame 33)
- CARD8 (caspase recruitment domain family member 8)
- CCDC34 (coiled-coil domain containing 34)
- CCNB2 (cyclin B2)
- CCNE1 (cyclin E1)
- CDC6 (cell division cycle 6)
- CDCA7 (cell division cycle associated 7)
- CDH1 (cadherin 1)
- CDS1 (CDP-diacylglycerol synthase 1)
- CDT1 (chromatin licensing and DNA replication factor 1)
- CHD3 (chromodomain helicase DNA binding protein 3)
- CLGN (calmegin)
- CLP1 (cleavage factor polyribonucleotide kinase subunit 1)
- COL26A1 (collagen type XXVI alpha 1 chain)
- CTC-359D24.3
- CYTH2 (cytohesin 2)
- DCLK1 (doublecortin like kinase 1)
- DDIAS (DNA damage induced apoptosis suppressor)
- DIAPH3 (diaphanous related formin 3)
- DNAI7 (dynein axonemal intermediate chain 7)
- DSN1 (DSN1 component of MIS12 kinetochore complex)
- DUSP4 (dual specificity phosphatase 4)
- DYSF (dysferlin)
- EBP (EBP cholestenol delta-isomerase)
- ENTREP2 (endosomal transmembrane epsin interactor 2)
- EPCAM (epithelial cell adhesion molecule)
- EPHA7 (EPH receptor A7)
- EPHB2 (EPH receptor B2)
- ERBB4 (erb-b2 receptor tyrosine kinase 4)
- FAM107B (family with sequence similarity 107 member B)
- FAT2 (FAT atypical cadherin 2)
- FEN1 (flap structure-specific endonuclease 1)
- FOXM1 (forkhead box M1)
- GINS2 (GINS complex subunit 2)
- GRB7 (growth factor receptor bound protein 7)
- HMGB3 (high mobility group box 3)
- IFT172 (intraflagellar transport 172)
- IGF1 (insulin like growth factor 1)
- ITGA8 (integrin subunit alpha 8)
- JRK (Jrk helix-turn-helix protein)
- KDM4D (lysine demethylase 4D)
- KIF2C (kinesin family member 2C)
- LAMB3 (laminin subunit beta 3)
- LARGE2 (LARGE xylosyl- and glucuronyltransferase 2)
- LMNB1 (lamin B1)
- LUM (lumican)
- MAD2L1 (mitotic arrest deficient 2 like 1)
- MAL2 (mal, T cell differentiation protein 2)
- MARCKS (myristoylated alanine rich protein kinase C substrate)
- MICU1 (mitochondrial calcium uptake 1)
- MMP7 (matrix metallopeptidase 7)
- NAGK (N-acetylglucosamine kinase)
- NARF (nuclear prelamin A recognition factor)
- NBPF15 (NBPF member 15)
- NELL2 (neural EGFL like 2)
- NRG1 (neuregulin 1)
- NT5C2 (5'-nucleotidase, cytosolic II)
- NTNG1 (netrin G1)
- NUAK2 (NUAK family kinase 2)
- NUSAP1 (nucleolar and spindle associated protein 1)
- OLFML2B (olfactomedin like 2B)
- OPN3 (opsin 3)
- OTUB2 (OTU deubiquitinase, ubiquitin aldehyde binding 2)
- PAOX (polyamine oxidase)
- PLAGL1 (PLAG1 like zinc finger 1)
- PTGS1 (prostaglandin-endoperoxide synthase 1)
- RAD51AP1 (RAD51 associated protein 1)
- RCBTB2 (RCC1 and BTB domain containing protein 2)
- RP1-27O5.3
- RP11-27I1.4
- RP5-862P8.2
- RRM2 (ribonucleotide reductase regulatory subunit M2)
- RSPO3 (R-spondin 3)
- SCNN1A (sodium channel epithelial 1 subunit alpha)
- SLC27A6 (solute carrier family 27 member 6)
- SLC34A2 (solute carrier family 34 member 2)
- SLC47A2 (solute carrier family 47 member 2)
- SLC9A4 (solute carrier family 9 member A4)
- SMPDL3B (sphingomyelin phosphodiesterase acid like 3B)
- SOX9 (SRY-box transcription factor 9)
- SPINT1 (serine peptidase inhibitor, Kunitz type 1)
- SQLE (squalene epoxidase)
- STRIP1 (striatin interacting protein 1)
- TGM1 (transglutaminase 1)
- THOP1 (thimet oligopeptidase 1)
- TK1 (thymidine kinase 1)
- TMEM139 (transmembrane protein 139)
- TPX2 (TPX2 microtubule nucleation factor)
- TROAP (trophinin associated protein)
- USF1 (upstream transcription factor 1)
- WDR6 (WD repeat domain 6)
- ZFP69B (ZFP69 zinc finger protein B)
- ZNF280B (zinc finger protein 280B)
- ZNF367 (zinc finger protein 367)
- ZSCAN12P1 (zinc finger and SCAN domain containing 12 pseudogene 1)
